giant cell carcinoma cell line
Homo sapiens, Harmonizome dataset TISSUES Text-mining Tissue Protein Expression Evidence Scores

Set type: tissue
Association: protein-tissue associations from automated text-mining of biomedical literature
Measurement: association by text-mining

Genes (64):
- CSNK2A2 (casein kinase 2 alpha 2)
- HDAC10 (histone deacetylase 10)
- MMP2 (matrix metallopeptidase 2)
- GAD1 (glutamate decarboxylase 1)
- IGHV3-30 (immunoglobulin heavy variable 3-30)
- PCBP2 (poly(rC) binding protein 2)
- PTGES (prostaglandin E synthase)
- LAMA4 (laminin subunit alpha 4)
- FSTL1 (follistatin like 1)
- HIP1 (huntingtin interacting protein 1)
- GJA1 (gap junction protein alpha 1)
- PSMD4 (proteasome 26S subunit ubiquitin receptor, non-ATPase 4)
- KIF23 (kinesin family member 23)
- JUP (junction plakoglobin)
- IL22RA1 (interleukin 22 receptor subunit alpha 1)
- MMP9 (matrix metallopeptidase 9)
- CDH6 (cadherin 6)
- GAD2 (glutamate decarboxylase 2)
- MED28 (mediator complex subunit 28)
- DLX1 (distal-less homeobox 1)
- SATB1 (SATB homeobox 1)
- MTSS1 (MTSS I-BAR domain containing 1)
- TH (tyrosine hydroxylase)
- FAH (fumarylacetoacetate hydrolase)
- PLAUR (plasminogen activator, urokinase receptor)
- SLC32A1 (solute carrier family 32 member 1)
- MYRF (myelin regulatory factor)
- CSNK2A1 (casein kinase 2 alpha 1)
- SFN (stratifin)
- DHFR (dihydrofolate reductase)
- DBI (diazepam binding inhibitor, acyl-CoA binding protein)
- HSPA9 (heat shock protein family A (Hsp70) member 9)
- CSF3R (colony stimulating factor 3 receptor)
- IL22 (interleukin 22)
- PGC (progastricsin)
- LTBR (lymphotoxin beta receptor)
- MYF6 (myogenic factor 6)
- NBPF10 (NBPF member 10)
- AZU1 (azurocidin 1)
- FPR2 (formyl peptide receptor 2)
- MIXL1 (Mix paired-like homeobox)
- NDUFAB1 (NADH:ubiquinone oxidoreductase subunit AB1)
- IGF2 (insulin like growth factor 2)
- GJC1 (gap junction protein gamma 1)
- DAPK1 (death associated protein kinase 1)
- CALB2 (calbindin 2)
- OSM (oncostatin M)
- STAT3 (signal transducer and activator of transcription 3)
- SMARCA2 (SWI/SNF related BAF chromatin remodeling complex subunit ATPase 2)
- NPM1 (nucleophosmin 1)
- GRP (gastrin releasing peptide)
- PCSK9 (proprotein convertase subtilisin/kexin type 9)
- CCND1 (cyclin D1)
- HSP90B1 (heat shock protein 90 beta family member 1)
- IGF2R (insulin like growth factor 2 receptor)
- CDKN1A (cyclin dependent kinase inhibitor 1A)
- IL15 (interleukin 15)
- EDNRB (endothelin receptor type B)
- MYF5 (myogenic factor 5)
- ST8SIA2 (ST8 alpha-N-acetyl-neuraminide alpha-2,8-sialyltransferase 2)
- BCL2L1 (BCL2 like 1)
- LGALS7 (galectin 7)
- COL18A1 (collagen type XVIII alpha 1 chain)
- TP53 (tumor protein p53)
